Organism: Homo sapiens
Source: Enrichr library Enrichr Submissions TF-Gene Coocurrence
Set type: genes that most often occur with a transcription factor in gene lists submitted by users
Resource: http://amp.pharm.mssm.edu/Enrichr

Genes (299):
ANLN, ANP32E, APOBEC3B, ARHGAP11A, ARHGAP19, ARHGEF39, ASF1B, ASPM, ATAD2, ATAD5, AUNIP, AURKA, AURKB, BARD1, BHLHE40, BIRC5, BLM, BORA, BRCA1, BRCA2, BRIP1, BUB1, BUB1B, CCDC34, CCNA2,
CCNB1, CCNB2, CCNE1, CCNE2, CCNF, CDC20, CDC25A, CDC25B, CDC25C, CDC45, CDC6, CDC7, CDCA2, CDCA3, CDCA4, CDCA5, CDCA7, CDCA7L, CDCA8, CDK1, CDK2, CDKN2C, CDKN3, CDT1, CELSR1,
CENPA, CENPE, CENPF, CENPH, CENPI, CENPK, CENPL, CENPM, CENPN, CENPQ, CENPU, CENPW, CEP55, CHAF1A, CHAF1B, CHEK1, CHEK2, CHTF18, CIP2A, CIT, CKAP2, CKAP2L, CKS1B, CKS2, CLSPN,
CTPS1, CXCL10, DBF4, DDIAS, DDX39A, DEPDC1, DHFR, DIAPH3, DLGAP5, DNA2, DNMT1, DSCC1, DSN1, DTL, DUT, E2F1, E2F2, E2F7, E2F8, ECT2, EGR1, EME1, ERCC6L, ESCO2, ESPL1,
EXO1, EZH2, FABP5, FAM111B, FANCA, FANCB, FANCD2, FANCI, FBXO5, FEN1, FIGNL1, FIRRM, FOS, FOXM1, GAS2L3, GEN1, GGH, GINS1, GINS2, GINS3, GINS4, GMNN, GPSM2, GTSE1, H2AX,
H2AZ1, HASPIN, HAUS8, HELLS, HJURP, HMGB2, HMGB3, HMMR, HOOK2, INCENP, IQGAP3, KIF11, KIF14, KIF15, KIF18A, KIF18B, KIF20A, KIF20B, KIF22, KIF23, KIF2C, KIF4A, KIFC1, KNL1, KNSTRN,
KNTC1, KPNA2, LBR, LMNB1, LMNB2, LRIG1, LRP8, LRR1, MAD2L1, MASTL, MCM10, MCM2, MCM3, MCM4, MCM5, MCM6, MCM7, MCM8, MELK, MIS18A, MIS18BP1, MKI67, MMS22L, MND1, MNS1,
MTFR2, MTHFD2, MYB, MYBL1, MYBL2, MYC, NASP, NCAPD2, NCAPD3, NCAPG, NCAPG2, NCAPH, NCOA3, NDC1, NDC80, NEIL3, NEK2, NSD2, NUF2, NUSAP1, ODC1, OIP5, ORC1, ORC6, PARPBP,
PBK, PCLAF, PCNA, PHF19, PHGDH, PIF1, PIMREG, PKMYT1, PLK1, PLK4, POC1A, POLA1, POLA2, POLD1, POLE, POLE2, POLQ, POLR1B, POPDC1, PRC1, PRIM1, PRR11, PSAT1, PSMC3IP, PSRC1,
PTTG1, RACGAP1, RAD51, RAD51AP1, RAD54B, RAD54L, RBL1, RCC1, RECQL4, RFC2, RFC3, RFC4, RFC5, RMI2, RNASEH2A, RRM1, RRM2, RTKN2, SACK1D, SAPCD2, SGO1, SGO2, SHCBP1, SKA1, SKA3,
SKP2, SLC7A11, SLC7A5, SMC2, SMC4, SOAT2, SPAG5, SPC24, SPC25, SPDL1, SPP1, STIL, STMN1, TACC3, TCF19, TICRR, TIMELESS, TIPIN, TK1, TMEM97, TMPO, TOP2A, TPX2, TRAIP, TRIM59,
TRIP13, TROAP, TTF2, TTK, TUBA1B, TUBA1C, TUBB, TYMS, UBE2C, UBE2S, UBE2T, UHRF1, UNG, USP1, VRK1, VSIG2, WDHD1, WDR62, WDR76, WEE1, XRCC2, ZNF367, ZWILCH, ZWINT

Set: DEPDC1B
